Organism: Homo sapiens
Source: Harmonizome dataset GeneRIF Biological Term Annotations
Set type: biological term
Association: gene-biological term associations from literature-supported statements describing functions of genes
Measurement: association by literature curation

Genes (2777):
A2M, ABCA1, ABCA12, ABCA4, ABCB1, ABCB11, ABCB5, ABCC1, ABCC11, ABCC2, ABCC6, ABCC9, ABCD1, ABCE1, ABCG1, ABCG2, ABCG5, ABCG8, ABHD4, ABL1, ABO, ABRAXAS2, ACE, ACE2, ACHE,
ACIN1, ACO2, ACOT8, ACP1, ACP3, ACP5, ACSL1, ACTB, ACTG1, ACVR1, ACVR1B, ACVR1C, ACVR2B, ACVRL1, ADA, ADAM10, ADAM12, ADAM17, ADAM8, ADAMTS1, ADAMTS13, ADAMTS4, ADAMTS5, ADAMTS9, ADAR,
ADARB1, ADCY7, ADCYAP1R1, ADD2, ADGRE1, ADH1B, ADH1C, ADIPOQ, ADIPOR1, ADIPOR2, ADORA2A, ADORA2B, ADORA3, ADRB1, ADRB2, AFP, AGA, AGER, AGO2, AGR2, AGR3, AGT, AGTR1, AGTR2, AGXT,
AHCYL1, AHI1, AHR, AHSP, AICDA, AIMP1, AIP, AIRE, AKAP13, AKR1C3, AKT1, AKT2, AKT3, ALAS2, ALB, ALDH1A1, ALDH2, ALDH3A1, ALDOC, ALK, ALKBH5, ALOX12, ALOX15, ALOX5, ALOX5AP,
ALPI, ALPL, AMBP, AMH, AMOT, ANAPC7, ANG, ANGPTL4, ANK3, ANKK1, ANKRD1, ANKRD2, ANKRD27, ANKRD30A, ANKS1B, ANO1, ANP32B, ANPEP, ANXA1, ANXA2, ANXA5, AP1AR, AP1G2, AP2M1, AP3B1,
APBA3, APBB1, APC, APC2, APCS, APEX1, APLN, APOA1, APOA2, APOA5, APOB, APOBEC2, APOBEC3B, APOBEC3C, APOBEC3F, APOBEC3G, APOC1, APOC2, APOE, APOH, APOM, APP, APPL1, AQP1, AQP4,
AQP5, AR, ARAF, AREG, ARF1, ARF3, ARF5, ARF6, ARFRP1, ARG1, ARG2, ARHGAP1, ARHGAP17, ARHGAP21, ARHGAP24, ARHGAP31, ARHGAP45, ARHGDIA, ARID1A, ARID5B, ARL1, ARMS2, ARNT, ARRB1, ARRB2,
ART3, ARTN, ARX, AS3MT, ASAP1, ASCL1, ASCL2, ASGR1, ASGR2, ASIC1, ASIC2, ASNS, ASNSD1, ASPM, ATAD2, ATCAY, ATF3, ATF4, ATF6, ATG13, ATG16L1, ATM, ATP1A1, ATP1A2, ATP1A3,
ATP2A1, ATP2A2, ATP2C1, ATP5F1B, ATP6AP1, ATP6AP2, ATP6V0A2, ATP7B, ATP8B1, ATP9B, ATR, ATRIP, ATRX, ATXN2, ATXN7, AURKA, AURKB, AVPR2, AXL, AZF1, B2M, B3GNT2, B4GALT1, BAALC, BACE1,
BACH1, BAD, BAG1, BAG3, BAHD1, BAK1, BANF1, BAP1, BAX, BAZ1A, BAZ1B, BBC3, BCHE, BCKDHA, BCKDHB, BCL10, BCL2, BCL2A1, BCL2L1, BCL2L11, BCL2L14, BCL2L2, BCL6, BCO1, BCR,
BDNF, BECN1, BEST1, BEX2, BGLAP, BID, BIN1, BIRC5, BIRC7, BLM, BLOC1S1, BMI1, BMP2, BMP4, BMP7, BMPR1B, BOC, BPIFA1, BRAF, BRAP, BRAT1, BRCA1, BRCA2, BRD4, BRIP1,
BRK1, BSCL2, BSG, BST2, BTRC, C1GALT1, C1GALT1C1, C1QBP, C3, C4B, C5, C8orf17, C9, C9orf72, CA2, CA3, CA9, CACNA1A, CACNA1B, CACNA1G, CACNA1I, CACNA1S, CACNA2D1, CAD, CADM1,
CALB2, CALCA, CALCRL, CALD1, CALM1, CALR, CAMK1D, CAMK2B, CAMK2D, CAMK2G, CAMK4, CAMP, CAND2, CANX, CAPN1, CAPN2, CAPN3, CARD11, CARD9, CASP1, CASP10, CASP14, CASP3, CASP4, CASP7,
CASP8, CASP9, CASR, CAV1, CAV2, CBL, CBLIF, CBLL1, CBX5, CC2D1A, CC2D2A, CCDC137, CCDC83, CCK, CCKBR, CCL17, CCL18, CCL2, CCL22, CCL25, CCL26, CCL28, CCL5, CCL7, CCL8,
CCN1, CCN2, CCN3, CCN4, CCNA1, CCNA2, CCNB1, CCND1, CCND2, CCNE1, CCR2, CCR5, CCR6, CCR7, CCR9, CCRL2, CD14, CD151, CD160, CD163, CD1A, CD1D, CD1E, CD207, CD209,
CD22, CD226, CD24, CD244, CD248, CD28, CD300LF, CD33, CD36, CD38, CD3D, CD3G, CD4, CD40, CD40LG, CD44, CD46, CD47, CD48, CD55, CD59, CD6, CD63, CD69, CD74,
CD79A, CD80, CD81, CD82, CD86, CD99, CDA, CDC20, CDC25B, CDC27, CDC37, CDC42, CDC42BPA, CDC6, CDC7, CDC73, CDCA5, CDCA7L, CDH1, CDH2, CDH3, CDH5, CDK1, CDK2, CDK4,
CDK5, CDK8, CDK9, CDKN1A, CDKN1B, CDKN2A, CDKN2B-AS1, CDO1, CDON, CDX2, CEACAM1, CEACAM3, CEACAM5, CEACAM6, CEACAM7, CEBPA, CEBPB, CEBPE, CENPA, CENPC, CENPM, CERK, CERS6, CETP, CFAP100,
CFAP410, CFB, CFH, CFHR4, CFHR5, CFI, CFLAR, CFTR, CGB3, CGB5, CHAF1B, CHD8, CHEK1, CHEK2, CHGA, CHGB, CHM, CHMP1B, CHMP2B, CHRM1, CHRNA1, CHRNA3, CHRNA5, CHRNA7, CHRNB4,
CHRNG, CHST6, CIAPIN1, CIC, CIITA, CKAP4, CKB, CLC, CLCA1, CLCN1, CLCN5, CLDN1, CLDN18, CLDN3, CLDN4, CLDN6, CLEC4A, CLEC4M, CLEC7A, CLIC4, CLOCK, CLTRN, CLU, CMIP, CMTR1,
CNDP1, CNP, CNR1, CNR2, CNTNAP2, CNTRL, COCH, COG6, COIL, COL10A1, COL11A1, COL15A1, COL16A1, COL17A1, COL1A1, COL22A1, COL24A1, COL4A3, COL4A4, COL4A5, COL6A4P1, COL7A1, COL9A2, COLEC12, COMT,
COP1, COPE, COPS5, COPS6, CORIN, CP, CPB2, CPSF4, CR1, CR2, CREB1, CREB3L1, CREB3L2, CREBBP, CRELD2, CRH, CRHR1, CRHR2, CRISP3, CRKL, CRP, CRTC1, CRYAA, CRYAB, CRYGD,
CRYM, CSF2, CSF3, CSK, CSMD1, CSNK1E, CSNK2A1, CSPG4, CST3, CTAG1B, CTAG2, CTAGE1, CTBS, CTCF, CTCFL, CTLA4, CTNNB1, CTNND1, CTNND2, CTNS, CTPS1, CTSD, CTSH, CTSK, CTSS,
CTTN, CUL2, CUL3, CUL4A, CUL7, CUX1, CX3CR1, CXCL1, CXCL10, CXCL12, CXCL13, CXCL8, CXCR1, CXCR2, CXCR3, CXCR4, CXCR5, CXCR6, CXXC1, CYB5A, CYBA, CYBB, CYCS, CYFIP1, CYLD,
CYP11A1, CYP17A1, CYP19A1, CYP1A1, CYP1A2, CYP1B1, CYP21A2, CYP26C1, CYP2A6, CYP2B6, CYP2C9, CYP2D6, CYP2E1, CYP2S1, CYP3A4, CYP3A5, CYP4F2, CYP4F3, CYSLTR1, CYTH2, CYTIP, DAOA, DAPK1, DAPK3, DAXX,
DBF4, DBT, DCAF6, DCAF8, DCANP1, DCK, DCT, DCTN1, DCX, DDAH1, DDAH2, DDHD2, DDIT3, DDIT4, DDR1, DDR2, DDX3X, DDX43, DDX5, DEFB1, DEFB103B, DEFB4A, DES, DGCR8, DHFR,
DHX9, DIAPH1, DIAPH3, DICER1, DIO2, DIS3, DISC1, DKC1, DKK1, DLC1, DLG1, DLK1, DLL1, DLL4, DMBT1, DMD, DMP1, DNAH11, DNAJB1, DNAJB2, DNAJC14, DNAJC5B, DNALI1, DNASE1, DNM1L,
DNMBP, DNMT1, DNMT3A, DNMT3B, DNMT3L, DOT1L, DPP3, DPP4, DPP7, DPYD, DPYSL2, DRD1, DRD2, DRD3, DRD4, DRD5, DROSHA, DSCAM, DSG2, DSG3, DSP, DSPP, DST, DTNBP1, DUOX1,
DUSP1, DUSP15, DUSP23, DUSP3, DUT, DUX4L1, DYNC1H1, DYNC1LI1, DYNC1LI2, DYNLL1, DYNLT1, DYRK1A, DYSF, DZIP3, E2F1, E4F1, EBAG9, ECE1, ECM1, ECPAS, EDN1, EDNRA, EEA1, EEF1AKMT3, EEF2K,
EFNA1, EFNB2, EGF, EGFR, EGLN1, EGLN2, EGLN3, EGR1, EIF2AK1, EIF2AK2, EIF2AK4, EIF2B4, EIF2B5, EIF2S1, EIF3A, EIF3E, EIF4E, EIF4G1, EIF5A, ELANE, ELAVL1, ELAVL4, ELF3, ELF5, ELK4,
ELN, ELOC, ELSPBP1, EML4, EMP2, EN2, ENAH, ENG, ENO1, ENO2, ENPP1, ENPP2, ENPP3, ENPP6, ENPP7, EP300, EPAS1, EPCAM, EPHA2, EPHB2, EPHB4, EPHB6, EPM2A, EPO, EPOR,
EPPIN, EPRS1, EPS15, EPX, ERAP1, ERBB2, ERBB3, ERBB4, ERCC1, ERCC2, ERCC3, ERCC5, ERCC6, ERCC8, ERG, ERO1A, ERVW-1, ESCO2, ESM1, ESPL1, ESPN, ESR1, ESR2, ESRG, ESRP1,
ESRRA, ESRRB, ETFBKMT, ETS1, ETV4, EVL, EWSR1, EXOSC10, EYA1, EZH2, EZR, F10, F11, F12, F13A1, F13B, F2, F2R, F2RL1, F3, F5, F7, F8, FAAH, FABP2,
FABP5, FABP6, FADD, FADS2, FAF1, FAM3A, FANCF, FAS, FASLG, FASN, FAT1, FBN1, FBXW7, FCER1A, FCER1G, FCGR1A, FCGR1BP, FCGR2A, FCGR2B, FCGR3A, FCGR3B, FCMR, FCN2, FCN3, FCRL3,
FDX1, FERMT2, FFAR4, FGD4, FGF19, FGF2, FGF21, FGF23, FGF7, FGF8, FGFR2, FGFR3, FGFR4, FH, FHIT, FHL2, FKBP5, FKBP8, FLG, FLNA, FLNC, FLT1, FLT3, FLT3LG, FLT4,
FMO1, FMOD, FMR1, FN1, FNIP2, FOLH1, FOLR1, FOLR2, FOLR3, FOS, FOSB, FOSL1, FOXA1, FOXC1, FOXC2, FOXD1, FOXD2, FOXF1, FOXL1, FOXL2, FOXM1, FOXN1, FOXO1, FOXO3, FOXO4,
FOXP1, FOXP2, FOXP3, FOXP4, FPR1, FPR2, FRMD7, FRS2, FSCN1, FSCN2, FSHMD1A, FSHR, FST, FTH1, FTMT, FTO, FURIN, FUS, FUT3, FUT5, FXYD1, FXYD2, GAA, GABARAPL1, GABARAPL2,
GABBR2, GABPA, GABRA1, GABRA2, GABRA3, GABRA6, GABRB3, GAD1, GADD45A, GADD45B, GAGE1, GAPDH, GAPDHS, GAR1, GAS6, GATA1, GATA2, GATA3, GATA4, GATA5, GATM, GBA1, GC, GCC2, GCG,
GCH1, GCSAM, GDF15, GDF2, GDF5, GDNF, GEMIN5, GFAP, GFI1, GFPT1, GFRA1, GFRA3, GGA1, GGA2, GGA3, GGT1, GH1, GHR, GHRL, GHSR, GJA1, GJA4, GJB1, GJB2, GKN1,
GKN2, GLB1, GLI1, GLP1R, GLRA1, GLRX3, GLTP, GLUL, GNA11, GNA12, GNA13, GNA15, GNAI1, GNAI2, GNAQ, GNAS, GNB1, GNB3, GNG3, GNG7, GNL3, GNL3L, GNLY, GNMT, GNRH1,
GNRH2, GNRHR, GOLM1, GON4L, GOPC, GP1BA, GP6, GPBAR1, GPC3, GPER1, GPHN, GPNMB, GPR132, GPR55, GPRASP1, GPT, GPX1, GPX4, GRAP2, GRB2, GREB1, GRHL1, GRIA1, GRIK2, GRIN2A,
GRIN2B, GRK2, GRM3, GRM5, GRN, GRPR, GSC, GSDME, GSK3B, GSTM1, GSTM2, GSTP1, GSTT1, GTF2E1, GTF2H4, GTF2IRD1, GTF3C2, GUCA1A, GUCY2C, GYPB, GZMA, GZMK, H1-10, H1-4, H19,
H2AB3, H2AX, H2AZ1, H3-4, H4C16, HACL1, HAND2-AS1, HAVCR1, HAVCR2, HAX1, HBA2, HBB, HBD, HCK, HCLS1, HCRT, HDAC1, HDAC2, HDAC4, HDAC6, HEXA, HEXIM1, HFE, HGF, HGS,
HIC1, HIF1A, HIF1AN, HIF3A, HJURP, HLA-A, HLA-B, HLA-C, HLA-DPB1, HLA-DQA1, HLA-DQB1, HLA-DRB1, HLA-DRB3, HLA-F, HLA-G, HLTF, HMGA1, HMGA2, HMGB1, HMGN1, HMMR, HMOX1, HNF1A, HNF1B, HNF4A,
HNRNPA1, HNRNPA2B1, HNRNPAB, HNRNPC, HNRNPD, HNRNPL, HOXA13, HOXA9, HOXA@, HOXB7, HOXC9, HOXD13, HP, HPS3, HRAS, HRH2, HSD11B1, HSD11B2, HSD17B2, HSD17B4, HSD3B1, HSD3B2, HSF1, HSF2, HSF4,
HSP90AA1, HSP90AB1, HSPA4, HSPA5, HSPA8, HSPB1, HSPG2, HTR1A, HTR2A, HTR3A, HTR4, HTR5A, HTRA1, HTT, HUS1, HYPK, IAPP, IBA57, IBSP, ICAM1, ICAM5, ICOS, ID1, ID2, ID3,
IDH1, IDH2, IDO1, IFI35, IFIH1, IFIT1, IFITM3, IFNA1, IFNA2, IFNA5, IFNAR1, IFNAR2, IFNB1, IFNG, IFNGR2, IFNL3, IFT46, IGF1, IGF1R, IGF2, IGF2-AS, IGF2BP3, IGF2R, IGFBP1, IGFBP3,
IGFBP5, IGFBP6, IGH, IGHE, IGHV1-69, IGHV3-21, IKBKB, IKBKE, IKBKG, IKZF1, IKZF2, IL10, IL11, IL12A, IL12B, IL13, IL15, IL15RA, IL17A, IL17RA, IL18, IL18R1, IL1A, IL1B, IL1R1,
IL1RAP, IL1RN, IL2, IL21, IL22, IL23A, IL23R, IL24, IL25, IL27, IL2RA, IL2RB, IL3, IL32, IL33, IL33R, IL4, IL4R, IL5, IL5RA, IL6, IL6R, IL7, IL7R, IL9,
IL9R, ILKAP, IMPDH1, ING4, INHA, INHBA, INPP5K, INPPL1, INS, INSR, INTS11, INTS9, IPO9, IQGAP1, IQSEC1, IRAK4, IREB2, IRF1, IRF3, IRF4, IRF5, IRF6, IRF7, IRF9, IRGM,
IRS1, IRS2, ISCA1, ISCA2, ISG15, ISG20, ISL1, IST1, ITFG1, ITGA1, ITGA2, ITGA3, ITGA4, ITGA5, ITGA6, ITGA8, ITGA9, ITGAE, ITGAL, ITGAM, ITGAV, ITGAX, ITGB1, ITGB2, ITGB3,
ITGB4, ITGB5, ITGB6, ITGB7, ITGB8, ITK, ITM2B, ITPKB, ITPR1, ITPR2, ITSN1, IVL, JAG1, JAK1, JAK2, JAK3, JAZF1, JUN, JUND, KAT2A, KAT2B, KAT6A, KAT7, KBTBD13, KCNA2,
KCNA3, KCNA4, KCNA5, KCNB1, KCND2, KCNE1, KCNE4, KCNH2, KCNIP1, KCNIP4, KCNJ10, KCNJ11, KCNJ5, KCNJ6, KCNK3, KCNMA1, KCNMB4, KCNN2, KCNN3, KCNQ1, KCNQ2, KCNQ3, KCNQ4, KCNQ5, KDM1A,
KDM3A, KDM4A, KDM4C, KDM5B, KDM6A, KDR, KEAP1, KERA, KHDRBS1, KIF17, KIF2A, KIF2C, KIF5B, KIR2DL2, KIR2DL3, KIR2DL4, KIR2DL5A, KIR2DS4, KIR3DL1, KISS1, KISS1R, KIT, KITLG, KL, KLB,
KLF2, KLK2, KLK3, KLK4, KLRA1P, KLRD1, KLRG1, KLRK1, KMT2A, KMT2D, KPNA2, KRAS, KRT1, KRT13, KRT14, KRT18, KRT19, KRT20, KRT7, KRT8, KRTAP24-1, L1CAM, LAMA4, LAMA5, LAMB2,
LAMP1, LAMP2, LAPTM4B, LAT, LAT2, LCAT, LCK, LCN2, LCOR, LCP2, LDB3, LDLRAP1, LECT2, LEFTY2, LEMD1, LEP, LEPR, LETM1, LGALS1, LGALS3, LGALS3BP, LGALS8, LGALS9, LGALS9C, LGI1,
LIFR, LILRB1, LILRB2, LILRB3, LIMK2, LIMS1, LIN28A, LIN28B, LINGO1, LIPC, LIPE, LIPH, LMAN1, LMBR1L, LMNA, LMO2, LMO3, LONP2, LOX, LOXL2, LPA, LPAR2, LPP, LRIG1, LRP1,
LRRC32, LRRK2, LTA, LTB4R, LTBP2, LTBR, LTF, LVRN, LY75, LY96, LYN, LYVE1, LYZ, MACC1, MACROH2A1, MAF, MAGEA1, MAGEA12, MAGEA2, MAGEA3, MAGEA4, MAGEA5P, MAGEA6, MALAT1, MALT1,
MAML2, MAN2C1, MAOA, MAP1LC3A, MAP2, MAP2K3, MAP2K6, MAP3K3, MAP3K5, MAP3K7, MAP3K8, MAPK1, MAPK11, MAPK14, MAPK15, MAPK3, MAPK8, MAPKAPK5, MAPT, MARCHF6, MARCHF8, MARCKS, MATN2, MAU2, MAVS,
MAX, MAZ, MB, MBD1, MBD2, MBD3, MBL2, MBNL1, MBP, MC1R, MC2R, MC3R, MC4R, MCAM, MCL1, MCM2, MCM7, MCM8, MCPH1, MDC1, MDFIC, MDGA2, MDM2, MDM4, ME2,
MECOM, MECP2, MED1, MED25, MED26, MEF2A, MEF2C, MEFV, MEN1, MEP1B, MET, METTL3, MFAP2, MGC16025, MGMT, MGRN1, MICA, MIF, MIP, MIR1-1, MIR101-1, MIR101-2, MIR10A, MIR10B, MIR1206,
MIR122, MIR124-1, MIR125B1, MIR126, MIR130A, MIR133B, MIR137, MIR145, MIR146A, MIR155, MIR17, MIR181C, MIR182, MIR203A, MIR206, MIR20A, MIR21, MIR210, MIR214, MIR217, MIR22, MIR221, MIR222, MIR223, MIR26A1,
MIR27A, MIR29A, MIR29B1, MIR29C, MIR301A, MIR31, MIR330, MIR34A, MIR371A, MIR423, MIR494, MIR512-1, MIR517A, MIR519A1, MIR519D, MIR612, MIR665, MIR7-1, MIR7-2, MIR7-3, MIR9-1, MIR9-2, MIR9-3, MIR92A2, MIR98,
MITF, MKI67, MKNK1, MLANA, MLH1, MLPH, MLST8, MLXIPL, MME, MMP1, MMP12, MMP14, MMP2, MMP26, MMP3, MMP7, MMP8, MMP9, MN1, MOG, MPG, MPL, MPO, MPV17, MPZ,
MRAS, MRE11, MS4A2, MSH2, MSL3, MSLN, MSMB, MSN, MSX1, MT-ND4, MT-TL1, MT1X, MT2A, MT3, MTDH, MTHFR, MTM1, MTOR, MUC1, MUC16, MUC17, MUC2, MUC4, MUC5AC, MUCL1,
MUTYH, MYB, MYBBP1A, MYBL2, MYBPC3, MYC, MYCN, MYD88, MYH11, MYH9, MYL2, MYLK, MYO10, MYO5A, MYOC, MYOD1, MYOT, MYSM1, MYT1L, NAA10, NAA16, NAA50, NAB1, NAGA, NAMPT,
NANOG, NANOGP1, NANOS2, NAPSA, NAT1, NAT2, NAT8, NAV3, NBN, NBR1, NCAM1, NCF2, NCK1, NCOA3, NCOA6, NCOR1, NCOR2, NCSTN, NDEL1, NDRG2, NDUFAF4, NDUFB10, NECTIN2, NEDD4, NEDD4L,
NEDD8, NEK6, NELFA, NELFB, NELFCD, NELFE, NELL1, NES, NEU1, NEU3, NEU4, NEWENTRY, NF1, NFASC, NFAT5, NFATC1, NFATC2, NFE2L2, NFIB, NFIC, NFKB1, NFKB2, NFKBIA, NFKBIZ, NGB,
NGDN, NGF, NGFR, NHEJ1, NHERF1, NHERF2, NHS, NIBAN2, NID2, NIN, NIPAL4, NIPBL, NISCH, NKX2-1, NKX2-5, NKX3-1, NKX6-1, NLGN1, NLRP3, NLRP5, NME1, NME2, NMI, NOBOX, NOD1,
NOD2, NOL4, NONO, NOP58, NOS1, NOS2, NOS3, NOTCH1, NOTCH3, NOX1, NOX4, NPAP1, NPHS1, NPM1, NPPA, NPPB, NPPC, NPR2, NPRL3, NPSR1, NPTXR, NPY, NPY1R, NPY2R, NPY5R,
NQO2, NR1H4, NR1I2, NR2C2, NR3C1, NR3C2, NR4A1, NR4A2, NR4A3, NR5A2, NRAS, NRBP1, NRDC, NRG1, NRL, NRP1, NRP2, NRTN, NSD2, NT5E, NTF3, NTNG1, NTRK1, NTRK2, NTRK3,
NUCB2, NUCLEOLIN, NUDC, NUDT9, NUF2, NUP153, NUP214, NUP98, NUPR1, NUS1, NYX, OAT, OBSCN, OCLN, OCRL, ODC1, OGA, OGG1, OGT, OLIG2, OLR1, ONECUT1, OPA1, OPCML, OPRM1,
OR1A1, OR1A2, OR1E3, OR1G1, OR5AN1, ORC2, OSCAR, OSM, OSMR, OTULIN, OTX2, OXT, OXTR, P2RX4, P2RX7, P2RY14, P4HB, PACS1, PAEP, PAGR1, PAH, PAK1, PAK2, PAK3, PAK4,
PALB2, PALLD, PANK1, PAPPA, PARK7, PARP1, PARP2, PAWR, PAX2, PAX3, PAX5, PAX6, PAX8, PAX9, PBK, PBRM1, PCA3, PCBP1, PCBP2, PCDH10, PCDH11X, PCDH11Y, PCDH17, PCID2, PCM1,
PCNA, PDCD1, PDCD4, PDCD6IP, PDE4A, PDE4B, PDE4D, PDE5A, PDE7A, PDE9A, PDGFB, PDGFC, PDGFRA, PDGFRB, PDHA1, PDIA3, PDK1, PDK2, PDLIM5, PDPK1, PDPN, PDX1, PDXK, PDXP, PDZK1,
PEAR1, PECAM1, PELI2, PER1, PEX19, PEX5, PF4, PFKM, PGF, PGR, PHB1, PHF8, PHLPP1, PHOX2B, PI4K2A, PI4KB, PIAS4, PIH1D1, PIK3C3, PIK3CA, PIK3CD, PIK3CG, PIK3R1, PIK3R4, PIK3R5,
PIK3R6, PIM1, PIN1, PINK1, PIP, PIP5K1C, PITPNM1, PITX2, PKD1, PKHD1, PKM, PKN1, PKN2, PKN3, PKP2, PLA1A, PLA2G2A, PLA2G4A, PLAC1, PLAGL1, PLAT, PLAU, PLAUR, PLCZ1, PLD1,
PLEKHA7, PLEKHA8, PLEKHG2, PLG, PLIN1, PLK1, PLK4, PLN, PLPP2, PLTP, PMEL, PML, PNLIP, PNN, PNP, PODXL, POLB, POLDIP3, POLH, POLL, POLM, POLR2A, POLR2B, POLRMT, PON1,
POR, POSTN, POTEE, POU2F1, POU2F2, POU5F1, PPARA, PPARD, PPARG, PPARGC1A, PPFIA1, PPIA, PPIB, PPM1D, PPM1G, PPP1CA, PPP1CC, PPP1R10, PPP1R13B, PPP1R13L, PPP2R1B, PPP2R2C, PPP3CA, PPP3CB, PPP3CC,
PPP3R1, PPP5C, PQBP1, PRAF2, PRAM1, PRAME, PRDM9, PRDX1, PRDX2, PRIMA1, PRIMPOL, PRKAA1, PRKACA, PRKAG2, PRKAR1A, PRKAR2A, PRKCA, PRKCB, PRKCD, PRKCQ, PRKCZ, PRKD1, PRKDC, PRKG1, PRKN,
PRKRA, PRL, PRMT6, PRNP, PROC, PROCR, PROM1, PROS1, PROZ, PRPH2, PRR5, PRR5L, PRRT2, PRSS1, PRSS2, PRSS21, PRTN3, PRUNE2, PSEN1, PSENEN, PSIP1, PSMC1, PSMC4, PSMC5, PTAFR,
PTBP1, PTEN, PTGER3, PTGES, PTGIR, PTGIS, PTGS1, PTGS2, PTH, PTH1R, PTH2R, PTHLH, PTK2, PTMA, PTP4A3, PTPN1, PTPN11, PTPN21, PTPN22, PTPN6, PTPRA, PTPRC, PTPRD, PTPRE, PTPRF,
PTPRM, PTPRN, PTPRS, PTX3, PUF60, PURA, PUS1, PVR, PYCARD, RAB11A, RAB11FIP1, RAB11FIP2, RAB14, RAB1A, RAB21, RAB27A, RAB29, RAB2A, RAB32, RAB38, RAB3GAP2, RAB4A, RAB5A, RAB6A, RAC1,
RACK1, RAD17, RAD21, RAD23A, RAD50, RAD51, RAD51B, RAD51C, RAD51D, RAF1, RAG1, RALBP1, RAMP1, RAMP2, RAMP3, RANBP1, RANBP17, RANBP2, RAP1A, RAP2A, RAPGEF3, RARA, RARB, RASD1, RASGRF1,
RASL10A, RASSF1, RB1, RBFOX2, RBM3, RBM5, RBMY1A1, RBP4, RBPJ, RBSN, RCE1, RCOR1, RDX, RECK, RECQL4, REL, RELA, RELB, RELN, REN, REPS2, REST, RET, RETN, RFPL1,
RHBG, RHCG, RHD, RHO, RHOA, RHOB, RHOC, RHOG, RIC3, RIC8B, RICTOR, RIGI, RILP, RIN1, RIPK1, RIPK3, RIT1, RIT2, RLBP1, RNASE2, RNASEH1, RNASEL, RNF112, RNF2, RNF31,
RNF41, RNF5, RNGTT, ROBO1, ROCK1, ROCK2, ROR2, ROS1, RPA1, RPE65, RPL19, RPS19, RPS3, RPS6KA3, RPS6KB1, RPSA, RPTOR, RRP9, RSF1, RSPO1, RTN4, RTN4R, RUNX1, RUNX2, RUNX3,
RXFP1, RXRA, RYR1, RYR2, S100A1, S100A12, S100A4, S100A8, S100A9, S100B, S100P, S100PBP, S1PR1, S1PR2, S1PR3, SACK1B, SAG, SALL4, SAMD9, SARS1, SART3, SAT1, SCAF11, SCAI, SCAMP3,
SCARB1, SCARB2, SCGB2A2, SCGB3A1, SCGN, SCLY, SCML2, SCN11A, SCN1A, SCN2A, SCN3A, SCN5A, SCNN1A, SCNN1B, SCNN1D, SCNN1G, SCRIB, SDC1, SDC2, SDC3, SDCBP, SDHD, SELP, SELPLG, SEM1,
SENP1, SERINC2, SERPINA1, SERPINA10, SERPINA2, SERPINA3, SERPINA7, SERPINB3, SERPINC1, SERPINE1, SERPINF1, SET, SETBP1, SETD1A, SETD2, SETDB1, SF3B1, SFN, SFPQ, SFRP1, SFTPA1, SFTPB, SFTPC, SFTPD, SGCE,
SGMS1, SGMS2, SGO1, SH2D1A, SH3BP1, SH3BP2, SH3KBP1, SHANK3, SHBG, SHC1, SHC4, SHH, SIGLEC8, SIN3A, SIN3B, SIRPA, SIRT1, SIRT3, SKAP2, SKI, SKP1, SLAMF1, SLC10A1, SLC11A2, SLC12A3,
SLC16A1, SLC16A4, SLC19A2, SLC19A3, SLC1A1, SLC1A2, SLC1A3, SLC22A7, SLC23A1, SLC24A5, SLC25A20, SLC25A31, SLC25A37, SLC26A4, SLC26A5, SLC26A9, SLC2A1, SLC2A11, SLC2A3, SLC2A4RG, SLC2A9, SLC30A8, SLC34A1, SLC38A2, SLC44A2,
SLC45A2, SLC45A3, SLC46A1, SLC4A1, SLC4A11, SLC4A4, SLC51A, SLC51B, SLC52A3, SLC5A5, SLC5A7, SLC6A11, SLC6A2, SLC6A3, SLC6A4, SLC6A6, SLC7A11, SLC7A9, SLCO1B1, SLCO1B3, SLI1, SLIT2, SLPI, SLX4, SMAD1,
SMAD2, SMAD3, SMAD4, SMAD5, SMAD6, SMAD7, SMAP2, SMARCA2, SMARCA4, SMARCA5, SMARCAL1, SMARCB1, SMC1A, SMG6, SMN1, SMO, SMPD3, SMUG1, SMURF2, SNAI2, SNAP25, SNAPIN, SNCA, SNCAIP, SNCB,
SNCG, SNRNP70, SNU13, SNW1, SOAT1, SOCS1, SOCS3, SOD1, SOD2, SORBS1, SOST, SOX1, SOX10, SOX11, SOX2, SOX9, SP1, SP4, SPA17, SPARC, SPART, SPAST, SPATA19, SPDEF, SPHK1,
SPHKAP, SPI1, SPIN1, SPINK6, SPOP, SPP1, SPRY1, SPTA1, SPTAN1, SQSTM1, SRA1, SRC, SRD5A2, SREBF1, SRF, SRGAP1, SRPK1, SRSF1, SRSF2, SRSF5, SRSF6, SRY, SS18, SSRP1, SSTR2,
SSTR4, SSTR5, SSX4, ST14, ST2, ST6GAL1, ST6GAL2, ST8SIA1, ST8SIA4, STAG2, STAR, STARD13, STARD4, STARD5, STARD6, STAT1, STAT2, STAT3, STAT4, STAT5A, STAT5B, STAT6, STAU1, STC2, STK11,
STK25, STMN1, STMN3, STUB1, STX16, STX6, SUDS3, SULF1, SULT2B1, SUMO1, SUMO2, SUMO3, SUZ12, SYK, SYNGAP1, SYT6, TAAR1, TAAR2, TAB1, TAC1, TAC3, TACO1, TACR1, TACSTD2, TAF4B,
TALDO1, TANK, TAP1, TAPBP, TARDBP, TAS2R38, TAS2R43, TBC1D10A, TBC1D24, TBC1D3, TBC1D3F, TBC1D4, TBK1, TBP, TBPL1, TBX21, TBXA2R, TBXAS1, TBXT, TCERG1, TCF12, TCF21, TCF3, TCF4, TCF7L2,
TCIRG1, TCL1A, TCP1, TCP10L, TDG, TDP2, TDRD7, TEAD1, TERC, TERF1, TERF2, TERF2IP, TERT, TES, TET2, TET3, TF, TFAP2A, TFCP2, TFCP2L1, TFEB, TFF1, TFF2, TFF3, TFPI,
TFPI2, TFPT, TFR2, TFRC, TG, TGFA, TGFB1, TGFB2, TGFB3, TGFBI, TGFBR1, TGFBR2, TGFBR3, TGIF1, TGM1, TGM2, TGM3, TGM6, TH, THAP1, THAP5, THBD, THBS1, THBS2, THBS4,
THEMIS, THOP1, THRA, THRB, THRSP, THY1, TICAM1, TIMP1, TIMP2, TIMP3, TJP1, TK1, TLE1, TLR2, TLR3, TLR4, TLR7, TLR8, TLR9, TM9SF4, TMCO5A, TMED2, TMEFF2, TMEM106B, TMEM201,
TMPO, TMPRSS2, TMX1, TNC, TNF, TNFRSF10C, TNFRSF11A, TNFRSF11B, TNFRSF13B, TNFRSF13C, TNFRSF1B, TNFRSF4, TNFRSF9, TNFSF10, TNFSF11, TNFSF13B, TNFSF15, TNFSF4, TNIK, TNIP1, TNIP2, TNIP3, TNK2, TNKS, TNNI3,
TNNT2, TNPO1, TNXB, TOB1, TOMM40, TOP1, TOP2A, TOP2B, TOPBP1, TOPORS, TOR1A, TP53, TP53BP2, TP63, TP73, TPH2, TPI1, TPM1, TPMT, TPPP, TRA2B, TRAF1, TRAF2, TRAF3, TRAF6,
TREM1, TREML1, TRERF1, TRG, TRH, TRIAP1, TRIM21, TRIM22, TRIM23, TRIM28, TRIM33, TRIM5, TRIM7, TRIO, TRIT1, TRPC3, TRPC6, TRPM1, TRPM2, TRPM5, TRPM6, TRPM8, TRPV1, TRPV4, TSC1,
TSC2, TSG101, TSHR, TSLP, TSPO, TSPY1, TTN, TTR, TUBA1A, TUBB1, TUBB3, TUBB4A, TUT1, TUT4, TWIST1, TWNK, TXK, TXN, TXNDC2, TXNIP, TXNL4B, TYMP, TYMS, TYROBP, U2AF1,
U2AF2, UBA6, UBC, UBE2C, UBE2G2, UBE2I, UBE2N, UBE2V2, UBE2W, UBE3C, UBE4A, UBIAD1, UBQLN1, UBR1, UBXN1, UCHL1, UCK1, UCN2, UGCG, UGDH, UGT1A1, UGT1A10, UGT2B15, UGT2B17, UIMC1,
ULBP2, UMOD, UNG, UPF1, UROD, UROS, USF1, USH1C, USP1, USP10, USP11, USP15, USP17L9P, USP22, USP4, USP7, USP9Y, UTRN, UTS2, UVRAG, VAMP2, VAMP3, VAMP7, VAMP8, VANGL2,
VASP, VAV1, VCAM1, VCAN, VCL, VCP, VDAC1, VDR, VEGFA, VEGFC, VHL, VIL1, VIM, VIPR1, VKORC1, VNN1, VRK1, VSIG4, VSIR, VSNL1, VSTM1, VSX2, VWF, WASF1, WASF2,
WBP1, WDR48, WDR82, WEE1, WFDC2, WFS1, WNK2, WNT3A, WNT7A, WRN, WT1, WWC1, WWOX, XBP1, XCL1, XCR1, XIAP, XPA, XPC, XPO1, XPO7, XRCC1, XRCC4, XRCC6P5, YBX1,
YBX2, YES1, YTHDC1, YWHAG, YWHAH, YWHAQ, YWHAZ, YY1, ZAP70, ZBTB16, ZBTB33, ZBTB7A, ZC3H7B, ZEB1, ZFAT, ZFP36, ZFP42, ZFPM2, ZIC3, ZMPSTE24, ZMYM2, ZNF274, ZNF333, ZNF382, ZNF395,
ZNF510, ZNF782

Gene list: specific
